sterol transport
Sus scrofa, Gene Ontology annotations

The directed movement of sterols into, out of or within a cell, or between cells, by means of some agent such as a transporter or pore. Sterols are steroids with one or more hydroxyl groups and a hydrocarbon side-chain in the molecule.

Identifier: GO:0015918
Parent terms: is a lipid transport; is a organic hydroxy compound transport
Child terms with annotated genes: cholesterol transport (48); intracellular sterol transport (25)
Aspect: biological process
Evidence codes: IBA biological aspect of ancestor; IEA electronic annotation

Genes annotated directly (2):
- NPC1 (NPC intracellular cholesterol transporter 1): involved in, IBA
- NPC1L1 (NPC1 like intracellular cholesterol transporter 1): involved in, IBA

Genes annotated directly: involved in, IEA (8):
- ABCG4 (ATP binding cassette subfamily G member 4)
- ABCG5 (ATP binding cassette subfamily G member 5)
- MTTP (microsomal triglyceride transfer protein)
- NPC2 (NPC intracellular cholesterol transporter 2)
- OSBP (oxysterol binding protein)
- STAR (steroidogenic acute regulatory protein)
- STARD3NL (STARD3 N-terminal like)
- TSPO (translocator protein)

Further genes annotated to more specific terms (42):
ABCA1, ABCA5, ABCA7, ABCG1, APOA1, APOA4, APOA5, APOB, APOC3, APOE, APOM, ARV1, CES1, DCTN1, GRAMD1B, GRAMD1C, LCAT, LDLR, LDLRAP1, LIPG, MSR1, OSBPL1A, PIP4K2A, PPP1R1B, RAB11A,
RELCH, RILP, SCARB1, SERAC1, SOAT1, SOAT2, STARD4, STARD5, STX12, TPCN2, TSKU, TSPO2, VAPB, VPS4A, VPS51, VPS53, VPS54
